# outer dynein arm assembly

Organism: Drosophila melanogaster
Source: Gene Ontology annotations
Aspect: biological process
Evidence codes: IBA biological aspect of ancestor; IEA electronic annotation; IMP mutant phenotype

The aggregation, arrangement and bonding together of a set of components to form an axonemal dynein outer arm, an outer arm structure present on the outer doublet microtubules of ciliary and flagellar axonemes.

Genes annotated directly (5):
- Dnai2 (dynein, axonemal, intermediate chain 2): involved in, IMP PMID:26608786; IBA
- CCDC151 (Coiled-coil domain containing protein 151): involved in, IMP PMID:35922464; IEA; IBA
- Zmynd10 (Zinc finger MYND-type containing 10): involved in, IMP PMID:23891471; IBA
- Dnaaf5 (Dynein axonemal assembly factor 5): involved in, IMP PMID:25232951; IBA
- Ccdc114 (Coiled-coil domain containing protein 114): involved in, IMP PMID:35922464

Genes annotated directly: involved in, IBA (7):
- CG10839 (uncharacterized protein)
- CG10859 (uncharacterized protein)
- CG1571 (uncharacterized protein)
- CG9313 (uncharacterized protein)
- Dhc1 (Dynein heavy chain 1)
- ODA-Dnal1 (Outer dynein arm dynein axonemal light chain 1)
- tilB (touch insensitive larva B)

Identifier: GO:0036158
Synonyms: ODA assembly
Parent terms: is a axonemal dynein complex assembly
